positive regulation of cell growth involved in cardiac muscle cell development
Sus scrofa, Gene Ontology annotations

Any process that increases the rate, frequency, or extent of the growth of a cardiac muscle cell, where growth contributes to the progression of the cell over time from its initial formation to its mature state.

Identifier: GO:0061051
Parent terms: is a positive regulation of cardiac muscle hypertrophy; is a positive regulation of cell growth; is a positive regulation of striated muscle cell differentiation; is a positive regulation of cardiac muscle tissue growth; is a regulation of cell growth involved in cardiac muscle cell development
Regulates: positively regulates cell growth involved in cardiac muscle cell development
Aspect: biological process
Evidence codes: IEA electronic annotation

Genes annotated directly (1):
- EDN1 (endothelin 1): involved in, IEA
